response to selenium ion
Danio rerio, Gene Ontology annotations

Any process that results in a change in state or activity of a cell or an organism (in terms of movement, secretion, enzyme production, gene expression, etc.) as a result of a stimulus from selenium ion.

Identifier: GO:0010269
Parent terms: is a response to chemical
Aspect: biological process
Evidence codes: IBA biological aspect of ancestor

Genes annotated directly (2):
- gpx1b (glutathione peroxidase 1b): involved in, IBA
- gpx1a (glutathione peroxidase 1a): involved in, IBA
